Gene set: myosin binding
Species: Homo sapiens
Database: Harmonizome dataset GO Molecular Function Annotations 2015
Description: Interacting selectively and non-covalently with any part of a myosin complex; myosins are any of a superfamily of molecular motor proteins that bind to actin and use the energy of ATP hydrolysis to generate force and movement along actin filaments. (Gene Ontology, GO_0017022)
Link: http://amigo.geneontology.org/amigo/term/GO:0017022
Set type: molecular function

Genes (52):
- ACTA1 (actin alpha 1, skeletal muscle)
- ACTC1 (actin alpha cardiac muscle 1)
- ADGRV1 (adhesion G protein-coupled receptor V1)
- AMPD1 (adenosine monophosphate deaminase 1)
- ARFGEF1 (ARF guanine nucleotide exchange factor 1)
- ARFGEF2 (ARF guanine nucleotide exchange factor 2)
- AXL (AXL receptor tyrosine kinase)
- CALD1 (caldesmon 1)
- CXCR4 (C-X-C motif chemokine receptor 4)
- DMD (dystrophin)
- GCSAM (germinal center associated signaling and motility)
- GIPC1 (GIPC PDZ domain containing family member 1)
- GSN (gelsolin)
- IQGAP3 (IQ motif containing GTPase activating protein 3)
- KIRREL1 (kirre like nephrin family adhesion molecule 1)
- LMTK2 (lemur tail kinase 2)
- MLPH (melanophilin)
- MYBPC3 (myosin binding protein C3)
- MYH8 (myosin heavy chain 8)
- MYL2 (myosin light chain 2)
- MYL3 (myosin light chain 3)
- MYL4 (myosin light chain 4)
- MYOC (myocilin)
- NPC1L1 (NPC1 like intracellular cholesterol transporter 1)
- NPHS1 (NPHS1 adhesion molecule, nephrin)
- PDLIM2 (PDZ and LIM domain 2)
- RAB10 (RAB10, member RAS oncogene family)
- RAB11A (RAB11A, member RAS oncogene family)
- RAB11B (RAB11B, member RAS oncogene family)
- RAB14 (RAB14, member RAS oncogene family)
- RAB25 (RAB25, member RAS oncogene family)
- RAB27A (RAB27A, member RAS oncogene family)
- RAB27B (RAB27B, member RAS oncogene family)
- RAB39B (RAB39B, member RAS oncogene family)
- RAB3A (RAB3A, member RAS oncogene family)
- RAB3B (RAB3B, member RAS oncogene family)
- RAB3C (RAB3C, member RAS oncogene family)
- RAB3D (RAB3D, member RAS oncogene family)
- RAB6A (RAB6A, member RAS oncogene family)
- RAB6B (RAB6B, member RAS oncogene family)
- RAB8A (RAB8A, member RAS oncogene family)
- RALA (RAS like proto-oncogene A)
- RHOA (ras homolog family member A)
- SLC6A4 (solute carrier family 6 member 4)
- SPTBN5 (spectrin beta, non-erythrocytic 5)
- STX1A (syntaxin 1A)
- TRIM32 (tripartite motif containing 32)
- TRIOBP (TRIO and F-actin binding protein)
- TRPM7 (transient receptor potential cation channel subfamily M member 7)
- USH1C (USH1 protein network component harmonin)
- USH2A (usherin)
- VEZT (vezatin, adherens junctions transmembrane protein)
